Organism: Homo sapiens
Source: miEAA, NPInter mature

microRNAs (1):
hsa-miR-129-5p

microRNA set: ST8SIA6-AS1
